# TGIF2LX (TGFB induced factor homeobox 2 like X-linked)

Organism: Homo sapiens
Source: ChEA3 tissue library, ovary
Content: genes co-expressed with the factor in samples of this tissue

Co-expressed genes (300):
HS3ST4 CCL28 IGKV1D-35 RP11-548K12.13 GPRASP3P1 NME1P1 RP11-552E4.4 IGLV2-23 DASS-397D15.5 SCGB2A2 DEFB105A RP1-172H20.4 MTND3P1 BSNDP4 TMCC3 RP11-476J6.1 RP11-14N4.1 TULP3P1 NMNAT1P1 SMARCE1P2 RP11-405P11.1 TBC1D3K TDRD1 RP11-506K19.1 RP11-94P11.3
ELL2P3 RP11-698E18.1 RP11-274M17.2 DASS-397D15.4 RPL35P5 IGHV3-6 RPL7L1P2 SLC34A2 CCDC162P AP000641.1 LMBRD2 KRT12 CYCSP41 CASP1P1 RP11-811J10.1 RPL37P21 RP11-1217F2.20 SLC15A2 BUD31P2 HPSE2 HIGD1AP6 XXBAC-BPG32J3.20 PYDC2 CBX3P6 ZNF716
FRG1GP RP11-114N19.5 CNN2P8 RP11-697E23.1 IGHJ6 LIFR COX8C IGHJ2 EFL1P2 RPL7P28 AC079448.1 CTD-3066C23.1 FZD3 TRAJ52 AC074290.1 STON2 GOLGB1 C16orf89 NIPBL GAGE12C GAGE12D RP11-241F15.3 AC136616.3 SCNN1A ANKRD33B
VAV3 RP11-432M8.1 CHI3L2 ICE1 IGLJ1 MTCO1P21 DACH1 KDM4E RP5-1187M17.10 RPL17P3 TMEM260 ITGB8 CHD6 IGHJ3P RP13-492C18.1 GOLPH3 IGHV4-4 BTBD8 MTCO3P4 B3GALNT1 RALGAPB IGHJ5 IGHVIII-44 RP11-467L19.6 IL22RA2
RP11-529P9.1 RP11-552J9.11 DUX4L29 ALG10 AC010731.6 ATF7IP C10orf120 RP11-678B3.1 QSER1 GAGE10 IGKV2OR2-7 IGKV2OR2-7D CTD-2533G20.1 RICTOR ARL13B HLA-DRB9 KRTAP9-4 HNRNPA1P18 CFB PTGDS FAM30C CSRNP3 GS1-541M1.2 OR4C48P IGHJ1
RP11-340I6.11 NDUFA5P10 IGHV3OR16-12 GPR158 CDKL4 RP4-576H24.2 SFTPD NFIB RP11-550I24.3 TRBV25OR9-2 NKAIN2 IFNA17 TRAJ18 CTD-2012J19.2 TRAJ35 PPP2R3A RP11-288C17.3 NEUROG1 MGAT4A TPR GTF2I CAMP RANBP2 FAM74A3 FARP1
COL23A1 TMEM221 MSLN GTF2IP4 C4A DEFT1P DZIP3 GPC4 SEL1L3 RP11-2A1.1 RP11-1198D22.1 APLF STAG1 FOCAD FREM1 SERPINA5 CLCN3P1 OR51C4P IGHV3-49 UNC5D CDC42BPA DOCK9 DEFB117 RP11-428G5.4 CDH19
KRIT1 CLMN PRRC2C PLTP FNBP1L ZNF107 CTC-369M3.1 ANTXRL REV3L IRF2BP2 PHIP HAUS8P1 OR7A10 RB1 ZNF770 VENTXP3 ZNF727 PRB2 PIK3CA PANX3 IGKV2-18 ADGRG2 MSH3 OR7E1P ZNF148
LTBP1 GPN3P1 RP11-633G11.1 KRT35 UTRN CCDC146 DNAJC21 PIK3R4 IGKV1-27 RP11-302F12.1 TRAV39 RP11-344N17.15 NTRK2 IGHV3-36 CHI3L1 RP11-454P7.1 EZH2P1 RARRES1 PTPRT GUSBP12 HIGD1AP2 RP11-90P16.1 RP11-384L8.2 B3GALT4 DRD3
IGHV3-47 MTRR CTB-56J15.1 TMTC4 RP13-60P5.2 AJ239318.1 CYCSP6 FAM168A HSPD1P21 AC074375.1 RP11-114M1.3 CT45A6 FAM185BP TRAJ22 SLC8A1 NTF3 RP11-548K12.12 TRAJ37 AB019438.66 TAF1 RP11-629O1.4 ZNF680 LINC00328-2P EHF RP11-38O23.7
BMS1P22 OR52H2P BRCA2 COL13A1 VN1R6P SCN1A RP11-78F17.3 HIVEP1 PDS5A PARP14 SNRPEP10 NSD1 WASHC2A FRG2JP REST PIK3CB OR6B2 OR8G3 F8A1 AC073464.4 RP11-655M14.4 CPAP RP11-351E7.2 PHF6 LRRC8D
ZNF292 CEP295 TJP1 ULK4P1 IFNA21 SPG11 TRAV12-1 RARRES2P6 CLDN16 KRTAP15-1 RP11-75L1.6 RRBP1 PDS5B TPP2 MYO10 LAMTOR5P1 TBC1D3F ACKR3 RP11-561N12.2 TAAR9 MKX IGKV2OR2-10 CREBRF RP11-241F15.10 ZNF518B
